GO term: cell motility in response to calcium ion
Species: Dictyostelium discoideum
Database: Gene Ontology annotations
Description: Any process involved in the controlled self-propelled movement of a cell that results in translocation of the cell from one place to another as a result of a calcium ion stimulus.
Identifier: GO:0097231
Synonyms: Ca2+ facilitation of cell motility; calcium ion facilitation of cell motility
Parent terms: is a cell motility; part of cellular response to calcium ion
Aspect: biological process
Evidence codes: IMP mutant phenotype

Genes annotated directly (1):
- iplA (Ca2+ channel): acts upstream of or within, IMP PMID:22375061
